Organism: Caenorhabditis elegans
Source: TransmiR v3, literature

Repressed microRNAs (1):
- cel-let-7: feedback loop; PMID 23599497

Transcription factor: lin-41 (Protein lin-41)
